Set: PMC6547541-13059 2019 1713 MOESM2 ESM.xlsx-Clo DN-Unnamed 43
Species: Homo sapiens
Database: Enrichr library Rummagene signatures
Study: PMC6547541
Set type: gene sets mined from supplementary tables of open-access papers
Resource: https://rummagene.com/

Labelled down (39):
- PABPC4 (poly(A) binding protein cytoplasmic 4)
- NOP14 (NOP14 nucleolar protein)
- PROSER1 (proline and serine rich 1)
- MTG1 (mitochondrial ribosome associated GTPase 1)
- RLIM (ring finger protein, LIM domain interacting)
- STOX1 (storkhead box 1)
- TRIM62 (tripartite motif containing 62)
- SNRNP70 (small nuclear ribonucleoprotein U1 subunit 70)
- RPS6KB2 (ribosomal protein S6 kinase B2)
- TBC1D13 (TBC1 domain family member 13)
- TRIB2 (tribbles pseudokinase 2)
- NDST1 (N-deacetylase and N-sulfotransferase 1)
- POLR2A (RNA polymerase II subunit A)
- TBCD (tubulin folding cofactor D)
- RB1CC1 (RB1 inducible coiled-coil 1)
- ZBTB7A (zinc finger and BTB domain containing 7A)
- POLR2H (RNA polymerase II, I and III subunit H)
- SARS2 (seryl-tRNA synthetase 2, mitochondrial)
- RPL22L1 (ribosomal protein L22 like 1)
- VHL (von Hippel-Lindau tumor suppressor)
- TCERG1 (transcription elongation regulator 1)
- OTUD7B (OTU deubiquitinase 7B)
- PTK2B (protein tyrosine kinase 2 beta)
- SHPK (sedoheptulokinase)
- SYMPK (symplekin scaffold protein)
- WIZ (WIZ zinc finger)
- NPAS2 (neuronal PAS domain protein 2)
- TTLL5 (tubulin tyrosine ligase like 5)
- RBPJ (recombination signal binding protein for immunoglobulin kappa J region)
- SP1 (Sp1 transcription factor)
- SAMHD1 (SAM and HD domain containing deoxynucleoside triphosphate triphosphohydrolase 1)
- SPAG9 (sperm associated antigen 9)
- KHSRP (KH-type splicing regulatory protein)
- NEK3 (NIMA related kinase 3)
- TRIM8 (tripartite motif containing 8)
- WDR93 (WD repeat domain 93)
- SLC25A15 (solute carrier family 25 member 15)
- ZNF362 (zinc finger protein 362)
- ZFHX3 (zinc finger homeobox 3)
